Disease: punctate palmoplantar keratoderma type I
Species: Homo sapiens
Database: Alliance of Genome Resources disease annotations
Description: A punctate palmoplantar keratoderma that is characterized by multiple hyperkeratotic centrally indented papules that develop in early adolescence or later and are irregularly distributed on the palms and soles.
Identifier: DOID:0080214
Synonyms: Buschke Fischer Brauer syndrome; keratodermia palmoplantaris papulosa, Buschke-Fischer-Brauer type; keratosis palmoplantaris papulosa; KPPP1; PPKP1; PPKP1A
Parent terms: is a punctate palmoplantar keratoderma
Evidence codes: IAGP association of genotype and phenotype

Associated genes (1):
- AAGAB (alpha and gamma adaptin binding protein): implicated, IAGP PMID:24390136; IAGP
